Compound: PD085954
Species: Homo sapiens
Database: Probes & Drugs

Targets (6):
- KDM2A (lysine demethylase 2A): biochemical pActivity 6.7
- KDM4A (lysine demethylase 4A): biochemical pActivity 5.81
- KDM4C (lysine demethylase 4C): biochemical pActivity 5.83
- KDM5A (lysine demethylase 5A): biochemical pActivity 4.89
- KDM7A (lysine demethylase 7A): biochemical pActivity 5.8
- PHF8 (PHD finger protein 8): biochemical pActivity 4.72
